Organism: Macaca mulatta
Source: Gene Ontology annotations
Aspect: biological process
Evidence codes: IEA electronic annotation

Genes annotated directly (3):
- SPN (sialophorin): involved in, IEA
- TBX21 (T-box transcription factor 21): involved in, IEA
- MTOR (mechanistic target of rapamycin kinase): involved in, IEA

GO term: T-helper 1 cell lineage commitment
The process in which a CD4-positive, alpha-beta T cell becomes committed to becoming a T-helper 1 cell, a CD4-positive, alpha-beta T cell specialized to promote immunological processes often associated with resistance to intracellular bacteria, fungi, and protozoa, and pathological conditions such as arthritis.
Identifier: GO:0002296
Synonyms: T-helper 1 cell fate commitment; Th1 cell lineage commitment; Th1 fate commitment
Parent terms: is a T-helper cell lineage commitment; part of T-helper 1 cell differentiation
